# adrenal cortex

Organism: Rattus norvegicus
Source: TISSUES (Jensen lab), knowledge channel; confidence from 1 to 5
Aspect: BrendaTissueOBO

The outer portion of the adrenal glands that produces several steroid hormones, including cortisol and aldosterone.

Genes annotated directly (1):
- Agtr1b (angiotensin II receptor, type 1b): confidence 4, UniProtKB-RC

Identifier: BTO:0000045
Parent terms: part of adrenal gland
